# APBB3

Organism: Homo sapiens
Source: Harmonizome dataset Pathway Commons Protein-Protein Interactions
Set type: interacting protein
Association: protein-protein associations from low-throughput or high-throughput protein-protein interaction data
Measurement: association by data aggregation

amyloid beta (A4) precursor protein-binding, family B, member 3. The protein encoded by this gene is a member of the APBB protein family. It is found in the cytoplasm and binds to the intracellular domain of the Alzheimer's disease beta-amyloid precursor protein (APP) as well as to other APP-like proteins. It is thought that the protein encoded by this gene may modulate the internalization of APP. Multiple transcript variants encoding several different isoforms have been found for this gene. [provided by RefSeq, Jul 2008] (NCBI Entrez Gene Database, 10307)

Genes (11):
TAF1, HNF1A, RAB4A, APP, EGFR, ERBB2, NRF1, MAX, APLP2, HNF4A, APLP1

Link: http://www.ncbi.nlm.nih.gov/gene/10307
